GO term: tRNA (adenine(9)-N1)-methyltransferase activity
Species: Mus musculus
Database: Gene Ontology annotations
Description: Catalysis of the reaction: adenosine(9) in tRNA + S-adenosyl-L-methionine = H+ + N(1)-methyladenosine(9) in tRNA + S-adenosyl-L-homocysteine.
Identifier: GO:0160106
Synonyms: tRNA (adenine(9)-N(1))-methyltransferase activity; tRNA m(1)A(9)-methyltransferase; tRNA(m(1)G(9)/m(1)A(9))-methyltransferase
Parent terms: is a tRNA (adenine) methyltransferase activity
Aspect: molecular function
Evidence codes: IEA electronic annotation; ISS sequence or structural similarity

Genes annotated directly (1):
- Trmt10c (tRNA methyltransferase 10C, mitochondrial RNase P subunit): enables, IEA; ISS
